# Restless legs syndrome susceptibility to 1

Organism: Homo sapiens
Source: Enrichr library Rare Diseases GeneRIF Gene Lists
Set type: genes associated with a disease
Resource: https://www.ncbi.nlm.nih.gov/gene/about-generif

Genes (25):
- ADORA2A (adenosine A2a receptor)
- APOE (apolipoprotein E)
- BTBD9 (BTB domain containing 9)
- C9orf72 (C9orf72-SMCR8 complex subunit)
- CLOCK (clock circadian regulator)
- GLO1 (glyoxalase I)
- IL17A (interleukin 17A)
- IL1B (interleukin 1 beta)
- MAOA (monoamine oxidase A)
- MAOB (monoamine oxidase B)
- MAP2K5 (mitogen-activated protein kinase kinase 5)
- MEIS1 (Meis homeobox 1)
- MIR330 (microRNA 330)
- NOS1 (nitric oxide synthase 1)
- NR1D1 (nuclear receptor subfamily 1 group D member 1)
- NTS (neurotensin)
- PER2 (period circadian regulator 2)
- PHYH (phytanoyl-CoA 2-hydroxylase)
- PTPRD (protein tyrosine phosphatase receptor type D)
- SKOR1 (SKI family transcriptional corepressor 1)
- SLC11A2 (solute carrier family 11 member 2)
- SLC1A2 (solute carrier family 1 member 2)
- TEF (TEF transcription factor, PAR bZIP family member)
- TNF (tumor necrosis factor)
- TRPA1 (transient receptor potential cation channel subfamily A member 1)
